microRNA set: mir-345
Organism: Rattus norvegicus
Source: miEAA, miRBase Family precursor

microRNAs (1):
- rno-mir-345
